Relations of Homo sapiens PADI6 in curated interaction databases, through Pathway Commons

PADI6 interacts with APPBP2 (BioGRID) [PMID 33961781]; BRMS1 (BioGRID) [PMID 33961781]; CAMKK1 (BioGRID) [PMID 33961781]; DDIT4L (IntAct) [PMID 32296183]; DHPS (BioGRID) [PMID 33961781]; EBF2 (BioGRID) [PMID 33961781]; KLHL2 (IntAct/BioGRID) [PMID 32296183]; KLHL28 (BioGRID) [PMID 33961781]; MN1 (BioGRID) [PMID 33961781]; MTA3 (IntAct) [PMID 26028330]; NLRP7 (IntAct) [PMID 37148315]; PER1 (BioGRID) [PMID 33961781]; SUV39H1 (IntAct/BioGRID) [PMID 32296183]; UHRF1 (BioGRID) [PMID 33961781]; USP4 (BioGRID) [PMID 33961781]; ZNF526 (IntAct/BioGRID) [PMID 32296183].
PADI6 is in a complex with KHDC3L (IntAct) [PMID 14681455, 25542835, 27525657, 29606347, 37148315]; NLRP2 (IntAct) [PMID 14681455, 25542835, 27525657, 29606347, 37148315]; NLRP5 (IntAct) [PMID 14681455, 25542835, 27525657, 29606347, 37148315]; NLRP7 (IntAct) [PMID 14681455, 25542835, 27525657, 29606347, 37148315]; OOEP (IntAct) [PMID 14681455, 25542835, 27525657, 29606347, 37148315]; TLE6 (IntAct) [PMID 14681455, 25542835, 27525657, 29606347, 37148315].